phosphopantothenoylcysteine decarboxylase complex
Escherichia coli K-12, Gene Ontology annotations

A protein complex that catalyzes decarboxylation of 4'-phosphopantothenoylcysteine to yield 4'-phosphopantetheine; this is the third step in the biosynthesis of Coenzyme A. The complex is homotrimeric in many eukaryotes, but is a heterotrimer in Saccharomyces.

Identifier: GO:0071513
Parent terms: is a catalytic complex; part of cytoplasm
Aspect: cellular component
Evidence codes: IBA biological aspect of ancestor

Genes annotated directly (1):
- dfp (fused 4'-phosphopantothenoylcysteine decarboxylase and phosphopantothenoylcysteine synthetase): part of, IBA
